GO term: C5-methylcytidine-containing RNA reader activity
Species: Bos taurus
Database: Gene Ontology annotations
Description: A protein adaptor that recognizes and binds an RNA molecule modified by C5-methylcytidine.
Identifier: GO:0062153
Parent terms: is a protein-RNA adaptor activity
Aspect: molecular function
Evidence codes: IBA biological aspect of ancestor; IEA electronic annotation; ISS sequence or structural similarity

Genes annotated directly (4):
- ALYREF (Aly/REF export factor): enables, ISS
- YBX1 (Y-box binding protein 1): enables, ISS
- YTHDF2 (YTH N6-methyladenosine RNA binding protein F2): enables, ISS; IEA
- C1QBP (complement C1q binding protein): enables, IBA; IEA
